Set: cellular divalent inorganic cation homeostasis (GO:0072503)
Species: Caenorhabditis elegans
Database: WormEnrichr library GO Biological Process 2018
Set type: genes annotated to a Gene Ontology biological process

Genes (21):
- stim-1 (Stromal interaction molecule 1)
- mca-2 (Calcium-transporting ATPase)
- catp-8 (putative manganese-transporting ATPase catp-8)
- T07A9.12 (uncharacterized protein)
- ncx-4 (Sodium/calcium exchanger membrane region domain-containing protein)
- catp-7 (Cation-transporting ATPase)
- zipt-16 (Zrt (ZRT), Irt- (IRT-) like Protein Transporter)
- mca-1 (Plasma membrane calcium-transporting ATPase mca-1)
- zipt-17 (Zrt (ZRT), Irt- (IRT-) like Protein Transporter)
- catp-5 (Cation-transporting ATPase;Cation-transporting ATPase catp-5)
- pdfr-1 (Calcitonin receptor-like protein 1)
- zipt-15 (Zinc transporter ZIP8)
- spe-41 (Transient receptor ion channel domain-containing protein)
- catp-6 (Cation-transporting ATPase 13A3;Cation-transporting P-type ATPase N-terminal domain-containing protein;putative cation-transporting ATPase catp-6)
- ncx-5 (Sodium/calcium exchanger membrane region domain-containing protein)
- zipt-7.2 (Zinc transporter zipt-7.2)
- sca-1 (Calcium-transporting ATPase)
- pmr-1 (Calcium-transporting ATPase)
- mca-3 (Calcium-transporting ATPase)
- zipt-7.1 (Zinc transporter zipt-7.1)
- zipt-13 (Zrt (ZRT), Irt- (IRT-) like Protein Transporter)
